GO term: metanephric nephron tubule development
Species: Rattus norvegicus
Database: Gene Ontology annotations
Description: The progression of a metanephric nephron tubule over time, from its initial formation to the mature structure. A metanephric nephron tubule is an epithelial tube that is part of the metanephric nephron, the functional part of the metanephros.
Identifier: GO:0072234
Parent terms: is a nephron tubule development; is a metanephric tubule development; is a metanephric nephron epithelium development
Child terms with annotated genes: metanephric ascending thin limb development (3); metanephric distal convoluted tubule development (5); metanephric proximal convoluted tubule development (2); metanephric proximal straight tubule development (1); metanephric thick ascending limb development (2); metanephric distal tubule development (6); metanephric loop of Henle development (5); metanephric proximal tubule development (11); metanephric nephron tubule morphogenesis (8); metanephric connecting tubule development (1)
Aspect: biological process
Evidence codes: IEA electronic annotation; ISO sequence orthology; ISS sequence or structural similarity

Genes annotated directly (2):
- Pax8 (paired box 8): involved in, ISS; IEA; ISO
- Osr1 (odd-skipped related transcription factor 1): involved in, ISS; ISO

Further genes annotated to more specific terms (21):
- Acat1 (acetyl-CoA acetyltransferase 1)
- Anpep (alanyl aminopeptidase, membrane)
- Aqp1 (aquaporin 1)
- Calb1 (calbindin 1)
- Hes1 (hes family bHLH transcription factor 1)
- Hes5 (hes family bHLH transcription factor 5)
- Lgr4 (leucine-rich repeat-containing G protein-coupled receptor 4)
- Lrp2 (LDL receptor related protein 2)
- Pax2 (paired box 2)
- Pkd1 (polycystin 1, transient receptor potential channel interacting)
- Pou3f3 (POU class 3 homeobox 3)
- Slc15a1 (solute carrier family 15 member 1)
- Slc15a2 (solute carrier family 15 member 2)
- Slc22a1 (solute carrier family 22 member 1)
- Slc22a6 (solute carrier family 22 member 6)
- Slc2a5 (solute carrier family 2 member 5)
- Slc4a4 (solute carrier family 4 member 4)
- Sox8 (SRY-box transcription factor 8)
- Sox9 (SRY-box transcription factor 9)
- Umod (uromodulin)
- Wnt7b (Wnt family member 7B)
